# PMC4731966-13195 2015 167 MOESM9 ESM.xlsx-GSE4757 up-Unnamed 1

Organism: Homo sapiens
Source: Enrichr library Rummagene signatures
Set type: gene sets mined from supplementary tables of open-access papers
Resource: https://rummagene.com/

Labelled up (61):
- AEBP1 (AE binding protein 1)
- ALOX5 (arachidonate 5-lipoxygenase)
- ANKHD1 (ankyrin repeat and KH domain containing 1)
- ANKHD1-EIF4EBP3 (ANKHD1-EIF4EBP3 readthrough)
- ARHGAP45 (Rho GTPase activating protein 45)
- BGN (biglycan)
- C1QB (complement C1q B chain)
- C3 (complement C3)
- COX6A1 (cytochrome c oxidase subunit 6A1)
- CP (ceruloplasmin)
- CRIP1 (cysteine rich protein 1)
- CSF1R (colony stimulating factor 1 receptor)
- CSPG4 (chondroitin sulfate proteoglycan 4)
- CSRP2 (cysteine and glycine rich protein 2)
- CXCL14 (C-X-C motif chemokine ligand 14)
- EDN1 (endothelin 1)
- EFS (embryonal Fyn-associated substrate)
- EXOSC7 (exosome component 7)
- FOXC1 (forkhead box C1)
- GPR161 (G protein-coupled receptor 161)
- HBE1 (hemoglobin subunit epsilon 1)
- HEY2 (hes related family bHLH transcription factor with YRPW motif 2)
- HIPK2 (homeodomain interacting protein kinase 2)
- HMG20B (high mobility group 20B)
- ICAM2 (intercellular adhesion molecule 2)
- ID4 (inhibitor of DNA binding 4)
- IFI27 (interferon alpha inducible protein 27)
- IFI27L1 (interferon alpha inducible protein 27 like 1)
- IFI27L2 (interferon alpha inducible protein 27 like 2)
- IGFBP7 (insulin like growth factor binding protein 7)
- LDB3 (LIM domain binding 3)
- LGALS1 (galectin 1)
- LMOD1 (leiomodin 1)
- MAFB (MAF bZIP transcription factor B)
- MAP3K20 (mitogen-activated protein kinase kinase kinase 20)
- MECOM (MDS1 and EVI1 complex locus)
- METRN (meteorin, glial cell differentiation regulator)
- MOBP (myelin associated oligodendrocyte basic protein)
- MUSTN1 (musculoskeletal, embryonic nuclear protein 1)
- MYH11 (myosin heavy chain 11)
- MYL9 (myosin light chain 9)
- NKAIN4 (sodium/potassium transporting ATPase interacting 4)
- NPY (neuropeptide Y)
- PHLDA2 (pleckstrin homology like domain family A member 2)
- PSMB10 (proteasome 20S subunit beta 10)
- RAB13 (RAB13, member RAS oncogene family)
- RBPMS (RNA binding protein, mRNA processing factor)
- RPL18A (ribosomal protein L18a)
- S100A6 (S100 calcium binding protein A6)
- SELENOM (selenoprotein M)
- SH3TC1 (SH3 domain and tetratricopeptide repeats 1)
- STON2 (stonin 2)
- TAGLN (transgelin)
- TCIRG1 (T cell immune regulator 1, ATPase H+ transporting V0 subunit a3)
- TGFB1I1 (transforming growth factor beta 1 induced transcript 1)
- TMEM106A (transmembrane protein 106A)
- TMEM119 (transmembrane protein 119)
- TOX2 (TOX high mobility group box family member 2)
- TYROBP (transmembrane immune signaling adaptor TYROBP)
- VWF (von Willebrand factor)
- ZBTB20 (zinc finger and BTB domain containing 20)

Study: PMC4731966, GSE4757
